Organism: Homo sapiens
Source: Alliance of Genome Resources disease annotations
Evidence codes: IAGP association of genotype and phenotype; IEA electronic annotation

Associated genes (17):
- ALG1L2 (ALG1 chitobiosyldiphosphodolichol beta-mannosyltransferase like 2): implicated via orthology, IEA based on ALG1 (Sce)
- RFT1 (RFT1 glycolipid translocator homolog): implicated via orthology, IEA based on RFT1 (Sce)
- ALG5 (ALG5 dolichyl-phosphate beta-glucosyltransferase): implicated via orthology, IEA based on ALG5 (Sce)
- MPI (mannose phosphate isomerase): implicated via orthology, IEA based on Mpi (Mmu), mpi (Dre)
- DPM3 (dolichyl-phosphate mannosyltransferase subunit 3, regulatory): implicated, IAGP
- PMM2 (phosphomannomutase 2): implicated via orthology, IEA based on Pmm2 (Dme), Pmm2 (Mmu), pmm2 (Dre)
- MAN2B2 (mannosidase alpha class 2B member 2): implicated, IAGP
- ALG1 (ALG1 chitobiosyldiphosphodolichol beta-mannosyltransferase): implicated via orthology, IEA based on ALG1 (Sce)
- DHRSX (dehydrogenase/reductase X-linked): implicated, IAGP
- ALG9 (ALG9 alpha-1,2-mannosyltransferase): implicated via orthology, IEA based on ALG9 (Sce)
- DPM1 (dolichyl-phosphate mannosyltransferase subunit 1, catalytic): implicated via orthology, IEA based on dpm1 (Dre)
- DOLK (dolichol kinase): implicated via orthology, IEA based on SEC59 (Sce)
- PMM1 (phosphomannomutase 1): implicated via orthology, IEA based on Pmm2 (Dme)
- ALG8 (ALG8 alpha-1,3-glucosyltransferase): implicated via orthology, IEA based on ALG8 (Sce)
- ALG6 (ALG6 alpha-1,3-glucosyltransferase): implicated via orthology, IEA based on ALG6 (Sce)
- ALG12 (ALG12 alpha-1,6-mannosyltransferase): implicated via orthology, IEA based on ALG12 (Sce)
- SRD5A3 (steroid 5 alpha-reductase 3): implicated via orthology, IEA based on DFG10 (Sce)

Further genes annotated to more specific terms (19):
- DPM2 (dolichyl-phosphate mannosyltransferase subunit 2, regulatory)
- ALG11 (ALG11 alpha-1,2-mannosyltransferase)
- NUS1 (NUS1 dehydrodolichyl diphosphate synthase subunit)
- IGF1 (insulin like growth factor 1)
- ALG2 (ALG2 alpha-1,3/1,6-mannosyltransferase)
- ALG13 (ALG13 UDP-N-acetylglucosaminyltransferase subunit)
- DDOST (dolichyl-diphosphooligosaccharide--protein glycosyltransferase non-catalytic subunit)
- IGF2 (insulin like growth factor 2)
- SSR4 (signal sequence receptor subunit 4)
- PGM5 (phosphoglucomutase 5)
- STT3A (STT3 oligosaccharyltransferase complex catalytic subunit A)
- IGFALS (insulin like growth factor binding protein acid labile subunit)
- ALG3 (ALG3 alpha-1,3- mannosyltransferase)
- PGM1 (phosphoglucomutase 1)
- IGFBP3 (insulin like growth factor binding protein 3)
- DPAGT1 (dolichyl-phosphate N-acetylglucosaminephosphotransferase 1)
- MAGT1 (magnesium transporter 1)
- STT3B (STT3 oligosaccharyltransferase complex catalytic subunit B)
- MPDU1 (mannose-P-dolichol utilization defect 1)

Disease: congenital disorder of glycosylation type I
A congenital disorder of glycosylation characterized by under-glycosylated serum glycoproteins.
Identifier: DOID:0050570
Synonyms: congenital disorder of glycosylation type 1
Parent terms: is a congenital disorder of glycosylation
Child terms with annotated genes: developmental and epileptic encephalopathy 36 (1); congenital disorder of glycosylation Ia (6); congenital disorder of glycosylation Iaa (1); congenital disorder of glycosylation Ib (1); congenital disorder of glycosylation Ic (1); congenital disorder of glycosylation Id (1); congenital disorder of glycosylation Ie (1); congenital disorder of glycosylation If (1); congenital disorder of glycosylation Ig (1); congenital disorder of glycosylation Ih (1); congenital disorder of glycosylation Ii (1); congenital disorder of glycosylation Ij (1); congenital disorder of glycosylation Ik (2); congenital disorder of glycosylation Il (1); congenital disorder of glycosylation Im (1); congenital disorder of glycosylation In (1); congenital disorder of glycosylation Ip (1); congenital disorder of glycosylation Iq (1); congenital disorder of glycosylation Ir (1); congenital disorder of glycosylation It (2); congenital disorder of glycosylation Iu (1); congenital disorder of glycosylation Iw (2); congenital disorder of glycosylation Ix (1); congenital disorder of glycosylation Iy (1); congenital disorder of glycosylation Icc (1)
